Organism: Mus musculus
Source: Mouse Genome Informatics, Mammalian Phenotype annotations of single-gene genotypes

Genes whose perturbation gives this phenotype (83):
- Mmp7 (matrix metallopeptidase 7): Mmp7<tm1Lmm>/Mmp7<tm1Lmm> PMID:12045257
- Fam3d (FAM3 metabolism regulating signaling molecule D): Fam3d<em1Wko>/Fam3d<em1Wko> PMID:29853563
- Trpv4 (transient receptor potential cation channel, subfamily V, member 4): Trpv4<tm1Rck>/Trpv4<tm1Rck> PMID:17008604
- Fam13a (family with sequence similarity 13, member A): Fam13a<tm2a(KOMP)Wtsi>/Fam13a<tm2a(KOMP)Wtsi> PMID:26862784
- Nol3 (nucleolar protein 3 (apoptosis repressor with CARD domain)): Nol3<tm1.1Rnkt>/Nol3<tm1.1Rnkt> PMID:22082675
- Lif (leukemia inhibitory factor): Lif<tm1Stw>/Lif<tm1Stw> PMID:10712626
- Uaca (uveal autoantigen with coiled-coil domains and ankyrin repeats): Uaca<tm1Kiy>/Uaca<tm1Kiy> PMID:19637241
- C1qtnf7 (C1q and tumor necrosis factor related protein 7): C1qtnf7<tm1(KOMP)Vlcg>/C1qtnf7<tm1(KOMP)Vlcg> PMID:28223291
- Ace (angiotensin I converting enzyme): Ace<tm5Keb>/Ace<tm5Keb> PMID:20651228; Ace<tm1Unc>/Ace<tm1Unc> PMID:16001071
- C6 (complement component 6): C6<Q0>/C6<Q0> PMID:10811844
- Smoc2 (SPARC related modular calcium binding 2): Smoc2<tm1.1(KOMP)Vlcg>/Smoc2<tm1.1(KOMP)Vlcg> PMID:28422762
- Il1b (interleukin 1 beta): Il1b<tm1Lvp>/Il1b<tm1Lvp> PMID:16439700; Il1b<tm1Lvp>/Il1b<tm1Lvp> PMID:11589427
- Cul5 (cullin 5): Cul5<tm1.1(KOMP)Vlcg>/Cul5<+> PMID:28522566
- Gpr180 (G protein-coupled receptor 180): Gpr180<tm1Ynak>/Gpr180<tm1Ynak> PMID:12538434
- Il4 (interleukin 4): Il4/Il13<tm3Anjm>/Il4/Il13<tm3Anjm> PMID:15034018
- Ptgs2 (prostaglandin-endoperoxide synthase 2): Ptgs2<tm1Unc>/Ptgs2<tm1Unc> PMID:12381531
- Itgb6 (integrin beta 6): Itgb6<tm1Des>/Itgb6<tm1Des> PMID:14507636
- Agtr1a (angiotensin II receptor, type 1a): Agtr1a<tm1Afu>/Agtr1a<tm1Afu> PMID:16001071
- Retnlb (resistin like beta): Retnlb<tm1Gdw>/Retnlb<tm1Gdw> PMID:17024245
- Fcmr (Fc fragment of IgM receptor): Fcmr<tm1.2Khl>/Fcmr<tm1.2Khl> PMID:21613257
- Cr2 (complement receptor 2): Cr2<tm1Hmo>/Cr2<tm1Hmo> PMID:12165541
- Nlrp1b (NLR family, pyrin domain containing 1B): Nlrp1b<tm1Bhk>/Nlrp1b<tm1Bhk> PMID:22753929
- Setd7 (SET domain containing (lysine methyltransferase) 7): Setd7<tm1.1Ital>/Setd7<tm1.1Ital> PMID:27292644
- Cfp (complement factor properdin): Cfp<tm1Cmst>/Y PMID:22308431
- Kcnn4 (potassium intermediate/small conductance calcium-activated channel, subfamily N, member 4): Kcnn4<tm1Rklr>/Kcnn4<tm1Rklr> PMID:19706538
- Pld1 (phospholipase D1): Pld1<tm3Mafr>/Pld1<tm3Mafr> PMID:20051593
- Chrnb2 (cholinergic receptor nicotinic beta 2 subunit): Chrnb2<tm1Jpc>/Chrnb2<tm1Jpc> PMID:15450117
- Camk2g (calcium/calmodulin-dependent protein kinase II gamma): Camk2g<tm1.1Irt>/Camk2g<tm1.1Irt> PMID:19741297
- Ticam1 (TIR domain containing adaptor molecule 1): Ticam1<tm1Aki>/Ticam1<tm1Aki> PMID:18423196; Ticam1<Lps2>/Ticam1<Lps2> PMID:22796522
- Cebpd (CCAAT/enhancer binding protein delta): Cebpd<tm1Pfj>/Cebpd<tm1Pfj> PMID:23177475
- Mgat5b (mannoside acetylglucosaminyltransferase 5, isoenzyme B): Mgat5b<tm1Nta>/Mgat5b<tm1Nta> PMID:23761899
- Masp2 (MBL associated serine protease 2): Masp2<tm1Wjsc>/Masp2<tm1Wjsc> PMID:21502512
- Mlkl (mixed lineage kinase domain-like): Mlkl<em1Jhan>/Mlkl<em1Jhan> PMID:23835476
- Folh1 (folate hydrolase 1): Folh1<tm2Nle>/Folh1<tm2Nle> PMID:25872793; Folh1<em2Smoc>/Folh1<em2Smoc> PMID:37349952
- Sorcs2 (sortilin-related VPS10 domain containing receptor 2): Sorcs2<tm1Anyk>/Sorcs2<tm1Anyk> PMID:24908487
- Hc (hemolytic complement): Hc<0>/Hc<0> PMID:10811844; Hc<0>/Hc<0> PMID:17383432
- Cd6 (CD6 antigen): Cd6<tm1Linf>/Cd6<tm1Linf> PMID:27909060
- Cxcr3 (C-X-C motif chemokine receptor 3): Cxcr3<tm1Raks>/Cxcr3<tm1Raks> PMID:19734217
- Lgals3 (lectin, galactose binding, soluble 3): Lgals3<tm1Poi>/Lgals3<tm1Poi> PMID:18202187
- Adora2b (adenosine A2b receptor): Adora2b<tm1Dgen>/Adora2b<tm1Dgen> PMID:25538227; Adora2b<tm1.1Msit>/Adora2b<tm1.1Msit> PMID:21242513
- Il13 (interleukin 13): Il13<tm2Anjm>/Il13<tm2Anjm> PMID:15034018; Il4/Il13<tm3Anjm>/Il4/Il13<tm3Anjm> PMID:15034018
- Nos1 (nitric oxide synthase 1, neuronal): Nos1<tm1Plh>/Nos1<tm1Plh> PMID:15381772
- Col1a1 (collagen, type I, alpha 1): Col1a1<tm1Dab>/Col1a1<tm1Dab> PMID:21193410
- Gm12610 (predicted gene 12610): Gm12610<em1Rwan>/Gm12610<em1Rwan> PMID:35906216
- Ccr5 (C-C motif chemokine receptor 5): Ccr5<tm1Kuz>/Ccr5<tm1Kuz> PMID:24993099
- Fcgr4 (Fc receptor, IgG, low affinity IV): Fcgr4<tm1.1Rav>/Fcgr4<tm1.1Rav> PMID:20974962
- Nampt (nicotinamide phosphoribosyltransferase): Nampt<Gt(RRR084)Byg>/Nampt<+> PMID:18658108
- Ighm (immunoglobulin heavy constant mu): Ighm<tm1Cgn>/Ighm<tm1Cgn> PMID:22308431
- Mapk9 (mitogen-activated protein kinase 9): Mapk9<tm1Flv>/Mapk9<tm1Flv> PMID:16571730
- Ppp3cb (protein phosphatase 3, catalytic subunit, beta isoform): Ppp3cb<tm1Jmk>/Ppp3cb<tm1Jmk> PMID:16648267
- F2rl1 (F2R like trypsin receptor 1): F2rl1<tm1Cgh>/F2rl1<tm1Cgh> PMID:17640968
- Slc29a2 (solute carrier family 29 (nucleoside transporters), member 2): Slc29a2<Gt(OST207791)Lex>/Slc29a2<Gt(OST207791)Lex> PMID:23603835
- Nos2 (nitric oxide synthase 2, inducible): Nos2<tm1Lau>/Nos2<tm1Lau> PMID:19443702
- Bid (BH3 interacting domain death agonist): Bid<tm1Sjk>/Bid<tm1Sjk> PMID:10476969; Bid<tm1.1Ast>/Bid<tm1.1Ast> PMID:17448999
- C3 (complement component 3): C3<tm1Crr>/C3<tm1Crr> PMID:10811844; C3<tm1Crr>/C3<tm1Crr> PMID:17383432
- Rbm7 (RNA binding motif protein 7): Rbm7<em1Aki>/Rbm7<em1Aki> PMID:32187520
- BC004004 (cDNA sequence BC004004): BC004004<em1Nju>/BC004004<em1Nju> PMID:35820707
- Msmp (microseminoprotein, prostate associated): Msmp<em1Jzx>/Msmp<em1Jzx> PMID:31813573
- Ndrg2 (N-myc downstream regulated gene 2): Ndrg2<tm1.1Hori>/Ndrg2<tm1.1Hori> PMID:24697507
- Scgb3a2 (secretoglobin, family 3A, member 2): Scgb3a2<tm1.1Shk>/Scgb3a2<tm1.1Shk> PMID:25242865
- Hprt1 (hypoxanthine phosphoribosyltransferase 1): Hprt1<tm1(ACTB-Opa1)Lsc>/Y PMID:24055366
- Wwtr1 (WW domain containing transcription regulator 1): Wwtr1<tm1Hku>/Wwtr1<+> PMID:19498055
- Mmp9 (matrix metallopeptidase 9): Mmp9<tm1Tvu>/Mmp9<tm1Tvu> PMID:10995849; Mmp9<tm1Tvu>/Mmp9<tm1Tvu> PMID:12354772; Mmp9<tm1Tvu>/Mmp9<tm1Tvu> PMID:18264108
- Rasal3 (RAS protein activator like 3): Rasal3<tm1.1Fuj>/Rasal3<tm1.1Fuj> PMID:25652366
- Parp1 (poly (ADP-ribose) polymerase family, member 1): Parp1<tm1Zqw>/Parp1<tm1Zqw> PMID:15554929
- Epas1 (endothelial PAS domain protein 1): Epas1<tm1Pec>/Epas1<+> PMID:12750401
- Fasl (Fas ligand): Fasl<gld>/Fasl<gld> PMID:12045257
- Mylk (myosin, light polypeptide kinase): Mylk<tm1Dmw>/Mylk<tm1Dmw> PMID:12730364
- Lbp (lipopolysaccharide binding protein): Lbp<tm1Buru>/Lbp<tm1Buru> PMID:11884468
- Tlr4 (toll-like receptor 4): Tlr4<lps-del>/Tlr4<lps-del> PMID:15809417; Tlr4<tm1Aki>/Tlr4<tm1Aki> PMID:18423196; Tlr4<tm1.1Djh>/Tlr4<tm1.1Djh> PMID:22796522
- Trem1 (triggering receptor expressed on myeloid cells 1): Trem1<tm1.1Ahoru>/Trem1<tm1.1Ahoru> PMID:22719066
- Tgm2 (transglutaminase 2, C polypeptide): Tgm2<tm1Syki>/Tgm2<tm1Syki> PMID:21094133
- Slc34a2 (solute carrier family 34 (sodium phosphate), member 2): Slc34a2<tm1Sega>/Slc34a2<+> PMID:21816756
- Postn (periostin, osteoblast specific factor): Postn<tm1Jmol>/Postn<tm1Jmol> PMID:17569887
- Mmp3 (matrix metallopeptidase 3): Mmp3<tm1Mrl>/Mmp3<tm1Mrl> PMID:11350822
- Smad3 (SMAD family member 3): Smad3<tm1Cxd>/Smad3<tm1Cxd> PMID:15253712; Smad3<tm1Cxd>/Smad3<tm1Cxd> PMID:14617750
- Il6 (interleukin 6): Il6<tm1Poli>/Il6<tm1Poli> PMID:11208530; Il6<tm1Kopf>/Il6<tm1Kopf> PMID:10712626
- S100a16 (S100 calcium binding protein A16): S100a16<em1.1Gpt>/S100a16<+> PMID:35914619
- Trpc4ap (transient receptor potential cation channel, subfamily C, member 4 associated protein): Trpc4ap<em1Cya>/Trpc4ap<em1Cya> PMID:30765221
- Gsdme (gasdermin E): Gsdme<em1Fsha>/Gsdme<em1Fsha> PMID:28459430
- Rnf213 (ring finger protein 213): Rnf213<tm1.1Kure>/Rnf213<tm1.1Kure> PMID:25446450
- Cd300a (CD300A molecule): Cd300a<tm1Shib>/Cd300a<tm1Shib> PMID:22826299
- Ccr2 (C-C motif chemokine receptor 2): Ccr2<tm1Mae>/Ccr2<tm1Mae> PMID:31813573

Further genes annotated to more specific terms (108):
- Hsph1 (heat shock 105kDa/110kDa protein 1)
- Dffb (DNA fragmentation factor, beta subunit)
- Ednrb (endothelin receptor type B)
- Nox4 (NADPH oxidase 4)
- Esm1 (endothelial cell-specific molecule 1)
- Gucy2g (guanylate cyclase 2g)
- Cx3cl1 (C-X3-C motif chemokine ligand 1)
- Mir21a (microRNA 21a)
- Nbeal2 (neurobeachin-like 2)
- Jund (jun D proto-oncogene, AP-1 transcription factor subunit)
- Vwf (Von Willebrand factor)
- Ryr2 (ryanodine receptor 2, cardiac)
- Mir326 (microRNA 326)
- Apoe (apolipoprotein E)
- Ucp2 (uncoupling protein 2 (mitochondrial, proton carrier))
- Pla2g4a (phospholipase A2, group IVA (cytosolic, calcium-dependent))
- Wdr83 (WD repeat domain containing 83)
- Pycr1 (pyrroline-5-carboxylate reductase 1)
- Becn1 (beclin 1, autophagy related)
- Mapkapk2 (MAP kinase-activated protein kinase 2)
- Hdac2 (histone deacetylase 2)
- Apold1 (apolipoprotein L domain containing 1)
- Cd44 (CD44 antigen)
- Pla2g10 (phospholipase A2, group X)
- Maoa (monoamine oxidase A)
- Map3k2 (mitogen-activated protein kinase kinase kinase 2)
- Gsk3b (glycogen synthase kinase 3 beta)
- Tlr2 (toll-like receptor 2)
- Stim2 (stromal interaction molecule 2)
- Chapir (cardiac-hypertrophy-associated piRNA)
- Olfm1 (olfactomedin 1)
- Sstr2 (somatostatin receptor 2)
- Aqp4 (aquaporin 4)
- Stk11ip (serine/threonine kinase 11 interacting protein)
- Plat (plasminogen activator, tissue)
- Chaer1 (cardiac hypertrophy associated epigenetic regulator 1)
- Csrp3 (cysteine and glycine-rich protein 3)
- Cd40lg (CD40 ligand)
- Colec11 (collectin sub-family member 11)
- Prkca (protein kinase C, alpha)
- 2500002B13Rik (RIKEN cDNA 2500002B13 gene)
- Tmlhe (trimethyllysine hydroxylase, epsilon)
- Mep1b (meprin 1 beta)
- Nfatc3 (nuclear factor of activated T cells, cytoplasmic, calcineurin dependent 3)
- Klf5 (Kruppel-like transcription factor 5)
- Pacc1 (proton activated chloride channel 1)
- Trim10 (tripartite motif-containing 10)
- Ngfr (nerve growth factor receptor (TNFR superfamily, member 16))
- Rps6ka2 (ribosomal protein S6 kinase A2)
- Fhl1 (four and a half LIM domains 1)
- Map3k5 (mitogen-activated protein kinase kinase kinase 5)
- Adora2a (adenosine A2a receptor)
- Camk2d (calcium/calmodulin-dependent protein kinase II, delta)
- Cd300lb (CD300 molecule like family member B)
- Cd40 (CD40 antigen)
- Itgam (integrin alpha M)
- Mapk8ip1 (mitogen-activated protein kinase 8 interacting protein 1)
- Cpxm2 (carboxypeptidase X, M14 family member 2)
- Acp1 (acid phosphatase 1, soluble)
- Olr1 (oxidized low density lipoprotein (lectin-like) receptor 1)
- Txndc5 (thioredoxin domain containing 5)
- Mff (mitochondrial fission factor)
- Gpx3 (glutathione peroxidase 3)
- Cx3cr1 (C-X3-C motif chemokine receptor 1)
- Tsc2 (TSC complex subunit 2)
- Hint1 (histidine triad nucleotide binding protein 1)
- F12 (coagulation factor XII (Hageman factor))
- Dusp8 (dual specificity phosphatase 8)
- Alkbh7 (alkB homolog 7)
- Cst3 (cystatin C)
- Ppif (peptidylprolyl isomerase F (cyclophilin F))
- Serpinf2 (serine (or cysteine) peptidase inhibitor, clade F, member 2)
- Agtr2 (angiotensin II receptor, type 2)
- Cavin4 (caveolae associated 4)
- Thbs1 (thrombospondin 1)
- Dapk1 (death associated protein kinase 1)
- Bbc3 (BCL2 binding component 3)
- Dusp6 (dual specificity phosphatase 6)
- Herpud1 (homocysteine-inducible, endoplasmic reticulum stress-inducible, ubiquitin-like domain member 1)
- Rcan1 (regulator of calcineurin 1)
- Grk5 (G protein-coupled receptor kinase 5)
- Slc9a1 (solute carrier family 9 (sodium/hydrogen exchanger), member 1)
- F11 (coagulation factor XI)
- Tmem11 (transmembrane protein 11)
- Npr1 (natriuretic peptide receptor 1)
- Panx2 (pannexin 2)
- Vgll3 (vestigial like family member 3)
- Ifng (interferon gamma)
- Snta1 (syntrophin, acidic 1)
- Plau (plasminogen activator, urokinase)
- Unc13d (unc-13 homolog D)
- Il18 (interleukin 18)
- Atp5if1 (ATP synthase inhibitory factor subunit 1)
- Mir22 (microRNA 22)
- Gata4 (GATA binding protein 4)
- Dyrk1b (dual-specificity tyrosine phosphorylation regulated kinase 1b)
- Mapk14 (mitogen-activated protein kinase 14)
- Pde9a (phosphodiesterase 9A)
- Actc1dt (actin, alpha, cardiac muscle 1 divergent transcript)
- Serpina3k (serine (or cysteine) peptidase inhibitor, clade A, member 3K)
- Il1r1 (interleukin 1 receptor, type I)
- Pla2g5 (phospholipase A2, group V)
- Fcer1g (Fc receptor, IgE, high affinity I, gamma polypeptide)
- Egr1 (early growth response 1)
- Enoph1 (enolase-phosphatase 1)
- Myd88 (myeloid differentiation primary response gene 88)
- Camta2 (calmodulin binding transcription activator 2)
- Adora3 (adenosine A3 receptor)

Phenotype: decreased susceptibility to injury
less than the normal reaction to trauma, especially that by physical means
Identifier: MP:0005166
Synonyms: decreased response to injury; increased resistance to injury; reduced susceptibility to injury
Parent terms: is a abnormal response to injury
Child terms with annotated genes: decreased susceptibility to kidney reperfusion injury (19); decreased response of heart to induced stress (39); decreased susceptibility to ischemic brain injury (44); decreased susceptilbility to retina ischemic injury (1); decreased susceptibility to hyperoxia-induced injury (2); decreased susceptibility to myocardial ischemic injury (27)
